MP_MYOPATHY
Mus musculus, MSigDB 2026.2.Mm, Mammalian Phenotype Ontology

any abnormal condition or disease of the skeletal muscle

Exact source: MP:0000751

Members (57):
- Col6a3 (collagen, type VI, alpha 3)
- Scn4a (sodium channel, voltage-gated, type IV, alpha)
- Notch3 (notch 3)
- Col6a1 (collagen, type VI, alpha 1)
- Stmn1 (stathmin 1)
- Des (desmin)
- Mypn (myopalladin)
- Csrp3 (cysteine and glycine-rich protein 3)
- Cacna1s (calcium channel, voltage-dependent, L type, alpha 1S subunit)
- Sgcg (sarcoglycan, gamma (dystrophin-associated glycoprotein))
- Cryab (crystallin, alpha B)
- Chchd10 (coiled-coil-helix-coiled-coil-helix domain containing 10)
- Hspb8 (heat shock protein family B (small) member 8)
- Obscn (obscurin, cytoskeletal calmodulin and titin-interacting RhoGEF)
- Klhl40 (kelch-like 40)
- Gaa (glucosidase, alpha, acid)
- Agrn (agrin)
- Dnm2 (dynamin 2)
- Col15a1 (collagen, type XV, alpha 1)
- Dmd (dystrophin, muscular dystrophy)
- Cav3 (caveolin 3)
- Fkrp (fukutin related protein)
- Tcap (titin-cap)
- Scn8a (sodium channel, voltage-gated, type VIII, alpha)
- Apobec2 (apolipoprotein B mRNA editing enzyme, catalytic polypeptide 2)
- Fhl1 (four and a half LIM domains 1)
- Pdss2 (prenyl (solanesyl) diphosphate synthase, subunit 2)
- Ank1 (ankyrin 1, erythroid)
- Dmpk (dystrophia myotonica-protein kinase)
- Klhl41 (kelch-like 41)
- Camkmt (calmodulin-lysine N-methyltransferase)
- Plau (plasminogen activator, urokinase)
- Comp (cartilage oligomeric matrix protein)
- Vcp (valosin containing protein)
- Ryr1 (ryanodine receptor 1, skeletal muscle)
- Itga7 (integrin alpha 7)
- mt-Rnr2 (16S rRNA, mitochondrial)
- Gmppa (GDP-mannose pyrophosphorylase A)
- Ar (androgen receptor)
- Stim1 (stromal interaction molecule 1)
- Col4a1 (collagen, type IV, alpha 1)
- Coq9 (coenzyme Q9)
- Mtm1 (X-linked myotubular myopathy gene 1)
- Anxa11 (annexin A11)
- Klhl31 (kelch-like 31)
- Samd4 (sterile alpha motif domain containing 4)
- Tpp1 (tripeptidyl peptidase I)
- Plec (plectin)
- Trim32 (tripartite motif-containing 32)
- Synm (synemin, intermediate filament protein)
- Col13a1 (collagen, type XIII, alpha 1)
- Asnsd1 (asparagine synthetase domain containing 1)
- Lama2 (laminin, alpha 2)
- Slc25a4 (solute carrier family 25 (mitochondrial carrier, adenine nucleotide translocator), member 4)
- mt-Co1 (cytochrome c oxidase I, mitochondrial)
- Large1 (LARGE xylosyl- and glucuronyltransferase 1)
- Ldb3 (LIM domain binding 3)
